Phenotype: hemiparesis
Species: Mus musculus
Database: Mouse Genome Informatics, Mammalian Phenotype annotations of single-gene genotypes
Description: mild loss of strength in the limb(s) and sometimes face on one side of the body
Identifier: MP:0031201
Synonyms: unilateral paresis
Parent terms: is a paresis

Genes whose perturbation gives this phenotype (1):
- Atp1a3 (ATPase, Na+/K+ transporting, alpha 3 polypeptide): Atp1a3<tm1Ute>/Atp1a3<+> PMID:25523819
